microRNA set: NECTIN4
Species: Homo sapiens
Database: miEAA, miRTarBase mature

microRNAs (12):
- hsa-miR-4753-3p
- hsa-miR-128-3p
- hsa-miR-1236-3p
- hsa-miR-4775
- hsa-miR-6515-3p
- hsa-miR-302b-5p
- hsa-miR-590-3p
- hsa-miR-4768-5p
- hsa-miR-31-3p
- hsa-miR-6809-3p
- hsa-miR-6833-3p
- hsa-miR-302d-5p
